# H3K9me3_Brain Mid Frontal Lobe

Organism: Homo sapiens
Source: Harmonizome dataset Roadmap Epigenomics Histone Modification Site Profiles
Set type: histone modification site profile
Association: gene-histone modification site profile associations by modification of histone near gene in cell or tissue
Measurement: histone DNA-binding by ChIP-seq

Genes (104):
HOXD13, HOXD3, SNORA11, MTRNR2L7, OR2AT4, NLRP4, ZNF732, LCE6A, OR10H4, NKX2-3, OR4A5, LCE1F, SNX16, FGF13, OR4X2, MOXD2P, LOC494127, SIRPB1, LOC442028, MIR4300, GIMAP1, MAGEE2, CYP2F1, LOC100500773, CYP2B6,
SNORD115-3, MIR3689F, MPP1, ROCK1P1, MS4A1, APEX2, CEACAM7, OR7D4, MIR500B, NLRP11, FSHR, CD33, ZNF416, SLFN12L, FRG1, GIMAP1-GIMAP5, DEFB119, REM1, PDX1, HOXA2, TBX5, KRTAP19-2, TBX15, H3C6, OR4M1,
MIR526A2, SNORD116-14, MIR498, LHX1, MYF5, OR13H1, XCR1, RIMBP2, ASB18, SPATA31H1, OR4X1, ZPBP2, DCAF8L1, MIR663A, ZNF577, ADAM6, SNORD116-9, ZNF663P, LOC648987, BIRC8, PAGE1, SNORD115-23, CDC27, NKX2-6, CCDC166,
MIR767, KIR3DL3, SNORD116-3, OR13A1, AHSP, HOXB6, DCAF4L2, PCDHB1, TBX20, LINC00207, TREML3P, EDA2R, APRG1, ZNF648, FCRL1, MIR4317, CNBD1, ADAM18, PPP1R2C, ARHGAP39, PCDHB4, IL36B, DEFB115, SIX6, PCDHGA10,
LOC285593, LAS1L, SPMIP9, SERPINA7
